PMC9882204-media-5.xlsx-PERK-PERK Target Geneset EIF2AK3
Homo sapiens, Enrichr library Rummagene kinases

Study: PMC9882204
Set type: gene sets mined from supplementary tables of open-access papers
Resource: https://rummagene.com/

Genes (14):
- ASNS (asparagine synthetase (glutamine-hydrolyzing))
- PPP1R15A (protein phosphatase 1 regulatory subunit 15A)
- WARS1 (tryptophanyl-tRNA synthetase 1)
- ATF3 (activating transcription factor 3)
- TRIB3 (tribbles pseudokinase 3)
- CEBPB (CCAAT enhancer binding protein beta)
- ATF6 (activating transcription factor 6)
- SLC1A4 (solute carrier family 1 member 4)
- YARS1 (tyrosyl-tRNA synthetase 1)
- CARS1 (cysteinyl-tRNA synthetase 1)
- ATF4 (activating transcription factor 4)
- DDIT4 (DNA damage inducible transcript 4)
- GADD45A (growth arrest and DNA damage inducible alpha)
- DDIT3 (DNA damage inducible transcript 3)
